# catalytic activity, acting on RNA

Organism: Dictyostelium discoideum
Source: Gene Ontology annotations
Aspect: molecular function
Further genes annotated only to more specific terms: 323
Evidence codes: IEA electronic annotation; ISS sequence or structural similarity

Catalytic activity that acts to modify RNA.

Genes annotated directly (3):
- trmt61 (tRNA (adenine-N(1)-)-methyltransferase catalytic subunit): enables, ISS
- DDB_G0293504 (hypothetical protein): enables, IEA
- xrn2 (5'-3' exoribonuclease): enables, IEA

Identifier: GO:0140098
Parent terms: is a catalytic activity, acting on a nucleic acid
Child terms with annotated genes: RNA helicase activity (46); RNA-3'-phosphate cyclase activity (1); RNA nuclease activity (85); RNA methyltransferase activity (53); RNA guanylyltransferase activity (5); RNA ligase activity (1); DNA/RNA helicase activity (1); mRNA 5'-diphosphatase activity (1); oxidative RNA demethylase activity (1); RNA uridylyltransferase activity (3); RNA polymerase activity (35); catalytic activity, acting on a tRNA (131); catalytic activity, acting on a rRNA (24); mRNA 5'-triphosphate monophosphatase activity (1); RNA 2',3'-cyclic phosphatase activity (1)
